Transcription factor: ZNF177 (zinc finger protein 177)
Species: Homo sapiens
Database: ChEA3 tissue library, prostate
Content: genes co-expressed with the factor in samples of this tissue

Co-expressed genes (300):
COX6CP13, RP4-604A21.1, RP11-404O13.4, PRAMEF1, NRBF2P3, RP5-1065J22.2, YTHDF2P1, RP5-1118D24.2, HMGN1P5, CHIAP1, CD1A, MPTX1, RP11-666A1.7, RP11-272L13.2, RP5-908D6.1, RP5-1053E7.3, RAD1P2, CYCSP51, RP5-892F13.2, DPPA2, CD1B, OR10J2P, MT2P1, RP1-228H13.2, RP11-190A12.7,
RP11-451O13.1, RP11-558F24.2, MTX1LP, RP11-430G17.1, MAP2K4P1, RXFP4, RPS13P2, CSF3R, RP4-620F22.3, TTC24, ETV3L, RP11-403I13.10, MNDA, CD1D, AKR1B10P2, RP11-540D14.8, S100A7A, BLACE, HSPE1P25, CTSS, S100A9, SMAP2, RP11-334A14.2, ABC13-48559800H2.1, RP11-347J14.4,
RP11-413E1.2, FCGR1A, GDPD2, PTAFR, FGR, MRPL53P1, FCGR1CP, RP4-717I23.2, CD1C, RPS3AP12, RPL39P6, AC009977.1, RP3-477M7.5, RP11-274B21.12, RP11-272L13.4, VHLL, TNFSF11, RP11-569G9.7, S100A5, RP11-363H12.1, TUBBP10, CD53, ITGA2B, HORMAD1, NADK,
GAPDHP32, FCRL1, VSIG8, FTH1P22, SPACA7, RPL26P9, HMGN2P17, CLCA3P, TNFRSF1B, SDHDP6, GNAT2, RP5-849H19.2, RP11-82K18.2, RPL7AP15, FCRL3, TMEM221, TIPE2, NTRK1, UTS2, RP11-454P7.3, SIGLEC16, AIM2, LLNLF-173C4.1, PSMD8P1, CH17-385C13.2,
FCER1A, RP11-603J24.7, CDC42SE1, RP11-216N14.5, NPM1P39, INKA2, SKOR2, PADI4, SEC63P1, AQP10, SAXO2, FCRL6, CFAP45, CTD-2547L16.3, FNDC7, FABP2, MIOX, KRT8P45, XXBAC-BPG111L9.8, DNAJB7, PADI6, THEMIS2, RP4-789D17.4, VRTN, AMPD2,
RP11-231P20.5, S100A8, ZDHHC18, RP11-430H12.2, LRRC71, CDNF, RP3-465N24.5, RP11-462B18.1, THEM5, CYP7A1, UBQLN4P1, KCTD21, IL6R, PIK3CD, SH2D2A, AC241377.1, RP11-108M9.5, AC243756.1, DBIL5P2, MADCAM1, CYCSP52, CIMAP2, HSD3BP4, AGO4, ZNF517,
TSPAN2, GARIN2, PADI2, RP11-101O6.2, PRDM9, CD52, KCNAB2, ANKRD55, ANXA9, RP11-606M12.1, APOC1P1, C2orf80, KRT17P5, CELF3, H2BC20P, RPL12P14, XKR8, RPS6KA1, RP11-182I10.2, PGA3, MROH7-TTC4, RP1-125I3.4, RP11-216N14.7, C2CD4D, CTBP2P8,
RPEP3, RP11-335G20.7, RP11-759F5.1, KRT17P7, LLNLF-173C4.2, MINDY1, NR0B2, RP11-235D19.2, LAPTM5, PFN1P8, CTC-539A10.7, DAOA, DPYD, DCST1, SNHG28, UBE2D3P3, RP11-182I10.1, MTMR11, RP11-475E11.2, RP11-167N24.3, MYBPC3, RP11-680E19.1, RP4-728D4.3, ZNF763, UBE2L5,
RP11-544O24.2, TRIM46, RP11-4K3__A.3, FOXI3, CFAP52, RP3-476K8.4, OR7A5, AL138479.3, CAGE1, RP11-763B22.3, C8B, SHLD1, RP4-593M8.1, PHC2, AC242988.1, TCL1A, TSEN15P2, POU5F1P4, OVOS2P, KRT18P59, CD5L, C1orf162, CYB561D1, STK40, PLEKHO1,
RP11-1348G14.1, S100A3, TSACC, RP11-175P13.3, ELMOD1, CTD-2021A8.3, SNX18P26, HTR5A, CYP21A1P, FCRL2, TERB2, FCGR1BP, TMCO2, CNGB3, PRR27, GAD2, GBP5, SLC2A14, SLAMF8, CH17-472G23.1, RP1-21O18.3, CXXC1P1, RP11-492D6.3, NAP1L4P1, INHBE,
KIF19, PBXIP1, ODCP, AMY1B, PYHIN1, DDX11L1, RP11-460I13.6, PTGES3P1, XCR1, ARHGEF2, PRDM14, UGT2B4, FAM180A, HTR3B, PTPN22, RP4-641G12.3, AL445183.1, RP5-1155K23.4, TCF24, NOC2LP2, GAPDHP33, OR6K1P, RP11-335E14.1, CD2, AMY1A,
AL365181.1, S100A4, H3-7, LENEP, CH17-270A2.2, HSPD1P6, SMIM35, CAP1, EID2B, TMA16P2, PI4KB, S100A12, RP11-531F16.3, ZNF530, RPL5P4, LCK, TPRG1L, H3P4, KRT18P57, PFN1P6, RP4-803A2.2, CTBS, MT1XP1, BHMT, PDZK1P1
